# pontocerebellar hypoplasia type 5

Organism: Homo sapiens
Source: Rat Genome Database disease ontology annotations
Evidence codes: IAGP association of genotype and phenotype

A pontocerebellar hypoplasia that is characterized by severe olivopontocerebellar hypoplasia and degeneration leading to early lethality, has material basis in autosomal recessive inheritance of mutation in the TSEN54 gene.

Genes annotated directly (1):
- TSEN54 (tRNA splicing endonuclease subunit 54): IAGP from ClinVar; IAGP from OMIM; IAGP from ClinVar PMID:18414213; 2 more

Identifier: DOID:0060274
Synonyms: fetal-onset olivopontocerebellar hypoplasia; PCH5
Parent terms: is a pontocerebellar hypoplasia
